iModulon: PtxS iModulon
Species: Pseudomonas putida KT2440
Database: iModulonDB, dataset precise321
Regulator: PtxS
Function: Sugar catabolism
Category: Carbon
Overlap with the known regulon: precision 73%, recall 100%
Method: independent component analysis of an RNA expression compendium
Expression variance explained: 1.22%

Member genes:
- ptxD (PP_3376): putative phosphonate dehydrogenase [Energy production and conversion]
- kguT (PP_3377): 2-ketogluconate transporter, putative [Carbohydrate transport and metabolism]
- kguK (PP_3378): putative 2-ketogluconokinase [Carbohydrate transport and metabolism]
- kguE (PP_3379): putative epimerase [Carbohydrate transport and metabolism]
- ptxS (PP_3380): 2-ketogluconate utilization repressor [Transcription]
- PP_3382: gluconate 2-dehydrogenase cytochrome c subunit [Energy production and conversion]
- PP_3383: gluconate 2-dehydrogenase flavoprotein subunit [Amino acid transport and metabolism]
- PP_3384: gluconate 2-dehydrogenase gamma subunit [Function unknown]
- gnuK (PP_3416): D-gluconate kinase [Coenzyme transport and metabolism]
- gntT (PP_3417): D-gluconate transporter [Amino acid transport and metabolism]
- PP_3418: conserved protein of unknown function
